Organism: Bos taurus
Source: Gene Ontology annotations
Aspect: biological process
Evidence codes: IEA electronic annotation

Genes annotated directly (1):
- ALOX15B (arachidonate 15-lipoxygenase type B): involved in, IEA

GO term: cannabinoid biosynthetic process
The chemical reactions and pathways resulting in the formation of cannabinoid.
Identifier: GO:1901696
Synonyms: cannabinoid anabolism; cannabinoid biosynthesis; cannabinoid formation; cannabinoid synthesis
Parent terms: is a biosynthetic process
